microRNA set: monocarboxylic acid metabolic process (GO:0032787)
Species: Homo sapiens
Database: miEAA, GO Annotations indirect mature

microRNAs (35):
hsa-let-7b-5p, hsa-miR-128-3p, hsa-miR-1281, hsa-miR-1292-3p, hsa-miR-1304-3p, hsa-miR-1307-3p, hsa-miR-130b-3p, hsa-miR-143-3p, hsa-miR-1539, hsa-miR-196a-3p, hsa-miR-1976, hsa-miR-221-5p, hsa-miR-3128, hsa-miR-3193, hsa-miR-4252, hsa-miR-4284, hsa-miR-4485-5p, hsa-miR-4638-5p, hsa-miR-4772-3p, hsa-miR-4793-3p, hsa-miR-498-5p, hsa-miR-508-5p, hsa-miR-5693, hsa-miR-6512-3p, hsa-miR-660-3p,
hsa-miR-6720-5p, hsa-miR-6741-3p, hsa-miR-6791-3p, hsa-miR-6829-3p, hsa-miR-6849-3p, hsa-miR-6890-3p, hsa-miR-766-3p, hsa-miR-7703, hsa-miR-8073, hsa-miR-891a-3p
